# Estriol-16-Glucuronide

Organism: Homo sapiens
Source: Harmonizome dataset HMDB Metabolites of Enzymes
Set type: metabolite
Association: protein-metabolite associations by manual literature curation
Measurement: association by literature curation

Genes (19):
- GUSB (glucuronidase beta)
- UGT1A10 (UDP glucuronosyltransferase family 1 member A10)
- UGT1A6 (UDP glucuronosyltransferase family 1 member A6)
- UGT1A3 (UDP glucuronosyltransferase family 1 member A3)
- UGT2A1 (UDP glucuronosyltransferase family 2 member A1 complex locus)
- UGT1A9 (UDP glucuronosyltransferase family 1 member A9)
- UGT1A4 (UDP glucuronosyltransferase family 1 member A4)
- UGT2B7 (UDP glucuronosyltransferase family 2 member B7)
- UGT1A8 (UDP glucuronosyltransferase family 1 member A8)
- UGT2A3 (UDP glucuronosyltransferase family 2 member A3)
- UGT2B4 (UDP glucuronosyltransferase family 2 member B4)
- UGT2B28 (UDP glucuronosyltransferase family 2 member B28)
- UGT2B11 (UDP glucuronosyltransferase family 2 member B11)
- UGT2B17 (UDP glucuronosyltransferase family 2 member B17)
- UGT2B15 (UDP glucuronosyltransferase family 2 member B15)
- UGT1A7 (UDP glucuronosyltransferase family 1 member A7)
- UGT2B10 (UDP glucuronosyltransferase family 2 member B10)
- UGT1A5 (UDP glucuronosyltransferase family 1 member A5)
- UGT1A1 (UDP glucuronosyltransferase family 1 member A1)

Link: http://www.hmdb.ca/metabolites/HMDB06766
